# ZNF263

Organism: Homo sapiens
Source: miEAA, TransmiR Transcription factors precursor

microRNAs (395):
hsa-mir-7703, hsa-mir-501, hsa-mir-4641, hsa-mir-12133, hsa-mir-4659a, hsa-mir-100, hsa-mir-3158-2, hsa-mir-6762, hsa-mir-3131, hsa-mir-4669, hsa-mir-3689d-1, hsa-mir-6808, hsa-mir-4292, hsa-mir-637, hsa-mir-4793, hsa-mir-6884, hsa-mir-4766, hsa-mir-198, hsa-mir-4727, hsa-mir-615, hsa-mir-3675, hsa-mir-181b-2, hsa-mir-9901, hsa-mir-502, hsa-mir-4742,
hsa-mir-6852, hsa-mir-3128, hsa-mir-4485, hsa-mir-339, hsa-mir-7845, hsa-mir-3661, hsa-mir-1288, hsa-mir-10396a, hsa-mir-6079, hsa-mir-362, hsa-mir-5572, hsa-mir-1539, hsa-mir-11399, hsa-let-7a-2, hsa-mir-5697, hsa-mir-619, hsa-mir-103a-1, hsa-mir-3943, hsa-mir-550a-1, hsa-mir-3689b, hsa-mir-5009, hsa-mir-4709, hsa-mir-503, hsa-mir-5003, hsa-mir-5682,
hsa-mir-3195, hsa-mir-8082, hsa-mir-545, hsa-mir-676, hsa-mir-10395, hsa-mir-575, hsa-mir-4514, hsa-mir-4674, hsa-mir-5094, hsa-mir-4657, hsa-mir-200c, hsa-mir-6841, hsa-mir-146b, hsa-mir-585, hsa-mir-3614, hsa-mir-206, hsa-mir-4705, hsa-mir-6885, hsa-mir-3140, hsa-mir-4706, hsa-mir-5047, hsa-mir-7854, hsa-mir-636, hsa-mir-6794, hsa-mir-6843,
hsa-mir-3940, hsa-mir-548ax, hsa-mir-8055, hsa-mir-3689a, hsa-mir-8066, hsa-mir-152, hsa-mir-99b, hsa-mir-30c-1, hsa-mir-4256, hsa-mir-6839, hsa-mir-10525, hsa-mir-125b-1, hsa-mir-569, hsa-mir-4673, hsa-mir-1181, hsa-mir-3689e, hsa-mir-10394, hsa-mir-8063, hsa-mir-604, hsa-mir-3684, hsa-mir-4667, hsa-mir-8077, hsa-mir-374a, hsa-mir-4512, hsa-mir-6508,
hsa-mir-1281, hsa-mir-4503, hsa-mir-7-3, hsa-mir-1273c, hsa-mir-8089, hsa-mir-3650, hsa-mir-4523, hsa-mir-877, hsa-mir-6878, hsa-mir-103a-2, hsa-mir-5087, hsa-mir-4511, hsa-mir-450b, hsa-mir-16-1, hsa-mir-6879, hsa-mir-921, hsa-mir-3064, hsa-mir-641, hsa-mir-6090, hsa-mir-5187, hsa-mir-3126, hsa-mir-6504, hsa-mir-500b, hsa-mir-6889, hsa-mir-9-1,
hsa-mir-1286, hsa-mir-1289-2, hsa-mir-555, hsa-mir-6799, hsa-mir-618, hsa-mir-582, hsa-mir-4285, hsa-mir-657, hsa-mir-6782, hsa-mir-4660, hsa-mir-550a-3, hsa-mir-3978, hsa-mir-1255a, hsa-mir-1256, hsa-mir-6787, hsa-mir-4671, hsa-mir-6881, hsa-mir-7111, hsa-mir-6728, hsa-mir-1914, hsa-mir-4710, hsa-mir-1278, hsa-mir-4687, hsa-mir-4771-2, hsa-mir-486-1,
hsa-mir-4422, hsa-mir-608, hsa-mir-218-2, hsa-mir-500a, hsa-mir-497, hsa-mir-6742, hsa-mir-6515, hsa-mir-1179, hsa-mir-6877, hsa-mir-3185, hsa-mir-137, hsa-mir-153-1, hsa-mir-660, hsa-mir-5586, hsa-mir-548b, hsa-mir-9718, hsa-mir-4501, hsa-mir-3187, hsa-mir-1200, hsa-mir-4644, hsa-mir-548d-2, hsa-mir-4666a, hsa-mir-1184-2, hsa-mir-12121, hsa-mir-2682,
hsa-mir-4297, hsa-mir-6857, hsa-mir-202, hsa-mir-4638, hsa-mir-4728, hsa-mir-4683, hsa-mir-4745, hsa-mir-4530, hsa-mir-12126, hsa-mir-7162, hsa-mir-887, hsa-let-7e, hsa-mir-3198-2, hsa-mir-3665, hsa-mir-6732, hsa-mir-542, hsa-mir-548o-2, hsa-mir-4632, hsa-mir-195, hsa-mir-1180, hsa-mir-1227, hsa-mir-3139, hsa-mir-3648-2, hsa-mir-6819, hsa-mir-5708,
hsa-mir-3613, hsa-mir-6791, hsa-mir-128-2, hsa-mir-4522, hsa-mir-3130-2, hsa-mir-378a, hsa-mir-2277, hsa-mir-181a-2, hsa-mir-1303, hsa-mir-3197, hsa-mir-6760, hsa-mir-3120, hsa-mir-597, hsa-mir-4798, hsa-mir-938, hsa-mir-4477b, hsa-mir-3690-2, hsa-mir-3913-1, hsa-mir-3158-1, hsa-mir-3611, hsa-mir-3689c, hsa-mir-7855, hsa-mir-3115, hsa-mir-4295, hsa-mir-4731,
hsa-mir-625, hsa-mir-4274, hsa-mir-1184-3, hsa-mir-6837, hsa-mir-583, hsa-mir-6882, hsa-mir-4513, hsa-mir-6780a, hsa-mir-12128, hsa-mir-6806, hsa-mir-4716, hsa-mir-196a-2, hsa-mir-6827, hsa-mir-6883, hsa-mir-6854, hsa-mir-9-2, hsa-mir-139, hsa-mir-12136, hsa-mir-141, hsa-mir-6766, hsa-mir-548aa-2, hsa-mir-3179-4, hsa-mir-212, hsa-mir-548s, hsa-mir-3121,
hsa-mir-6764, hsa-mir-4521, hsa-mir-455, hsa-mir-933, hsa-mir-346, hsa-mir-4803, hsa-mir-7844, hsa-mir-532, hsa-mir-1258, hsa-mir-1287, hsa-mir-132, hsa-mir-6790, hsa-mir-4714, hsa-mir-4799, hsa-mir-2909, hsa-mir-4520-1, hsa-mir-6501, hsa-mir-3143, hsa-mir-3671, hsa-mir-3714, hsa-mir-4322, hsa-mir-1915, hsa-mir-4323, hsa-mir-101-1, hsa-mir-3907,
hsa-mir-6807, hsa-mir-7161, hsa-mir-3127, hsa-mir-3658, hsa-mir-9898, hsa-mir-6781, hsa-mir-450a-1, hsa-mir-1277, hsa-mir-12135, hsa-mir-7973-2, hsa-mir-6789, hsa-mir-3678, hsa-mir-6853, hsa-mir-1285-1, hsa-mir-2116, hsa-mir-4751, hsa-mir-4688, hsa-mir-30e, hsa-mir-4653, hsa-mir-3167, hsa-mir-3166, hsa-mir-3912, hsa-mir-3922, hsa-mir-6733, hsa-mir-605,
hsa-mir-12125, hsa-mir-4785, hsa-mir-3692, hsa-mir-504, hsa-mir-450a-2, hsa-mir-6752, hsa-mir-6719, hsa-mir-3194, hsa-mir-124-1, hsa-mir-6759, hsa-mir-125a, hsa-mir-4740, hsa-mir-3655, hsa-mir-9-3, hsa-mir-424, hsa-mir-609, hsa-mir-4677, hsa-mir-483, hsa-mir-181d, hsa-mir-3157, hsa-mir-548t, hsa-mir-4492, hsa-mir-603, hsa-mir-3605, hsa-mir-1199,
hsa-mir-4794, hsa-mir-181c, hsa-mir-761, hsa-mir-634, hsa-mir-6740, hsa-mir-4762, hsa-mir-8057, hsa-mir-10526, hsa-mir-6891, hsa-mir-6864, hsa-mir-663a, hsa-mir-548e, hsa-mir-15a, hsa-mir-126, hsa-mir-647, hsa-mir-3688-2, hsa-mir-6865, hsa-mir-3178, hsa-mir-30a, hsa-mir-3689f, hsa-mir-579, hsa-mir-6505, hsa-mir-8067, hsa-mir-548v, hsa-mir-3202-1,
hsa-mir-564, hsa-mir-4453, hsa-mir-5696, hsa-mir-6510, hsa-mir-10392, hsa-mir-548am, hsa-mir-6818, hsa-mir-338, hsa-mir-5687, hsa-mir-4753, hsa-mir-7153, hsa-mir-6874, hsa-mir-922, hsa-mir-6717, hsa-mir-3690-1, hsa-mir-6775, hsa-mir-6798, hsa-mir-4750, hsa-mir-4646, hsa-mir-3133, hsa-mir-208a, hsa-mir-1284, hsa-mir-548aw, hsa-mir-188, hsa-mir-3155a,
hsa-mir-4754, hsa-mir-1296, hsa-mir-8073, hsa-mir-4329, hsa-mir-4320, hsa-mir-4747, hsa-mir-2681, hsa-mir-1469, hsa-mir-4743, hsa-mir-1238, hsa-mir-3689d-2, hsa-mir-3179-1, hsa-mir-6800, hsa-mir-7107, hsa-mir-4434, hsa-mir-548ac, hsa-mir-652, hsa-mir-9986, hsa-mir-6529, hsa-mir-3199-2
